Organism: Homo sapiens
Source: GTRD 20.06 (part 1 of 2)
Method: at least one ChIP-seq meta-cluster of the factor in the promoter, -1000 to +100 bp from the transcription start site

Bound genes (5230):
A1CF, A2M, A4GALT, AAAS, AADAT, AAGAB, AAK1, AANAT, AATBC, ABCA17P, ABCA3, ABCA4, ABCB7, ABCB9, ABCC12, ABCC2, ABCC3, ABCC9, ABCD3, ABCD4, ABCE1, ABCF1, ABHD10, ABHD12, ABHD18,
ABI2, ABITRAM, ABL2, ABLIM1, ABLIM2, ABRAXAS1, ABT1, AC002310.4, AC002470.1, AC004069.1, AC004233.1, AC004233.2, AC004471.1, AC004771.4, AC004817.3, AC004895.1, AC005154.4, AC005280.1, AC005332.1, AC005332.4, AC005486.1, AC005736.2, AC005786.2, AC005972.1, AC005972.3,
AC006483.2, AC006960.3, AC007375.3, AC007405.3, AC007638.1, AC007655.1, AC007731.3, AC007952.6, AC007953.1, AC008115.3, AC008438.2, AC008440.3, AC008522.1, AC008659.1, AC008667.3, AC008667.4, AC008735.2, AC009093.4, AC009097.4, AC009126.1, AC009133.2, AC009133.4, AC009269.5, AC009309.1, AC009509.2,
AC009560.1, AC009570.1, AC009720.1, AC010198.1, AC010205.1, AC010547.2, AC010735.2, AC010761.5, AC010761.6, AC010976.1, AC011005.4, AC011374.1, AC011389.2, AC011445.2, AC011450.1, AC011753.2, AC011840.2, AC012306.2, AC012358.3, AC012366.1, AC012368.1, AC013546.1, AC013549.3, AC013762.1, AC015795.1,
AC015802.5, AC015813.1, AC015878.2, AC015967.1, AC016257.1, AC016526.4, AC016773.1, AC016831.1, AC016876.3, AC017002.1, AC017104.3, AC018521.3, AC018521.6, AC020910.5, AC020978.4, AC022144.1, AC022146.2, AC022400.4, AC022498.1, AC022509.4, AC022511.1, AC025437.4, AC025754.1, AC025766.1, AC026202.2,
AC026401.1, AC026458.2, AC026471.4, AC026765.2, AC027601.3, AC027801.1, AC034102.3, AC034232.2, AC051619.8, AC064807.3, AC067750.1, AC068205.2, AC068473.5, AC068675.1, AC069148.1, AC073263.2, AC073283.2, AC073655.1, AC073896.4, AC074286.1, AC078962.3, AC083843.2, AC087521.3, AC090150.2, AC090527.3,
AC090791.1, AC090844.2, AC091045.1, AC091271.1, AC091564.2, AC092687.1, AC092807.3, AC092941.2, AC096745.2, AC096920.1, AC097532.2, AC098850.2, AC100778.1, AC100778.3, AC100791.1, AC100791.3, AC100793.2, AC103591.3, AC103843.1, AC104187.1, AC104411.1, AC104695.4, AC105935.1, AC106028.2, AC106791.2,
AC107884.2, AC108752.1, AC108868.2, AC110769.2, AC111182.1, AC113146.1, AC114401.1, AC114730.1, AC114803.1, AC114956.1, AC116036.2, AC118553.1, AC118754.2, AC118755.1, AC120024.1, AC121761.2, AC123768.2, AC124276.1, AC124861.1, AC127002.2, AC127024.2, AC127521.1, AC128709.1, AC128709.3, AC131391.1,
AC133550.3, AC133919.2, AC134772.1, AC135048.3, AC135050.5, AC138393.3, AC138932.5, AC139530.1, AC142472.1, AC145207.7, AC145285.3, AC211476.2, AC233992.3, AC243585.2, AC244453.2, AC245014.1, AC245519.1, AC254629.1, AC254633.1, ACAA1, ACACB, ACAD8, ACAD9, ACAP1, ACAT1,
ACBD3, ACBD4, ACBD7, ACE, ACE2, ACE2-DT, ACIN1, ACLY, ACOT6, ACOT7, ACOX1, ACOX2, ACP2, ACP3, ACSL3, ACSL6, ACSL6-AS1, ACSM1, ACSS2, ACSS3, ACTB, ACTG1P25, ACTN1, ACTN1-DT, ACTN2,
ACTN4, ACTR2, ACTR3, ACTR5, ACTR6, ACVR1, ACVR1B, ACY3, ACYP2, ADA, ADAM15, ADAM22, ADAM28, ADAM29, ADAMTS17, ADAMTS6, ADAMTS7P4, ADAMTSL5, ADAP1, ADAP2, ADAT2, ADD3, ADGRA3, ADGRB3, ADGRF3,
ADGRG1, ADGRG6, ADGRG7, ADGRL1, ADH4, ADH5, ADH7, ADIPOR1, ADK, ADNP, ADORA1, ADPGK, ADRA1A, ADRA1D, ADRM1, ADSS1, AEBP2, AFAP1, AFDN, AFG2B, AFMID, AGAP1, AGBL3, AGBL5, AGBL5-AS1,
AGL, AGMAT, AGPAT3, AGPAT5, AGPS, AGPS-DT, AGTPBP1, AGXT, AHI1, AHI1-DT, AHNAK, AHR, AHRR, AHSG, AIF1, AIFM1, AIG1, AIRIM, AJ009632.2, AJUBA, AKAIN1, AKAP17A, AKAP2, AKAP6, AKAP7,
AKR1A1, AKR1C3, AKR1D1, AL008718.2, AL009181.1, AL021878.2, AL022157.1, AL023693.1, AL023806.1, AL033528.2, AL034428.1, AL034548.1, AL117378.2, AL118558.3, AL121790.2, AL122125.1, AL132711.1, AL132712.1, AL133260.2, AL133299.1, AL133410.1, AL136376.1, AL137802.2, AL138760.1, AL138831.1,
AL139230.1, AL139246.4, AL157371.1, AL157400.3, AL160291.1, AL161640.1, AL161669.1, AL161772.1, AL161937.1, AL162595.2, AL163953.1, AL353622.2, AL353708.1, AL353732.1, AL355075.4, AL355297.2, AL355303.1, AL355482.1, AL355870.1, AL358472.4, AL359711.2, AL359878.1, AL365356.4, AL449423.1, AL450468.2,
AL451137.2, AL499627.1, AL512604.3, AL512791.1, AL513314.1, AL513320.1, AL590787.1, AL590867.1, AL592402.1, AL596094.1, AL627230.4, AL691403.2, AL807752.3, AL807757.2, ALAD, ALAS1, ALDH2, ALDH3A2, ALDH3B1, ALDH7A1, ALG10, ALG10B, ALG14, ALG1L9P, ALG8,
ALKBH2, ALKBH3, ALKBH3-AS1, ALOX12B, AMACR, AMBP, AMBRA1, AMDHD2, AMMECR1L, AMN1, AMOTL2, AMT, AMZ2, ANAPC10, ANAPC16, ANKEF1, ANKHD1, ANKHD1-DT, ANKHD1-EIF4EBP3, ANKRD1, ANKRD11, ANKRD13A, ANKRD16, ANKRD17, ANKRD2,
ANKRD20A11P, ANKRD20A3P, ANKRD20A5P, ANKRD24, ANKRD29, ANKRD34A, ANKRD34C-AS1, ANKRD36, ANKRD36B, ANKRD40CL, ANKRD49, ANKRD50, ANKRD55, ANKRD55-AS1, ANKRD62, ANKRD65, ANKS1A, ANKS3, ANKS6, ANKUB1, ANLN, ANO10, ANO3, ANO8, ANP32A,
ANXA2, ANXA2R, ANXA4, AOPEP, AOX1, AP000769.2, AP001062.2, AP001107.5, AP001267.1, AP001363.2, AP001437.1, AP001439.1, AP001972.4, AP002433.1, AP002478.2, AP002761.2, AP003119.3, AP003306.1, AP003472.2, AP005120.1, AP005329.3, AP1AR, AP1G1, AP2A2, AP2M1,
AP2S1, AP3M1, AP3S2, AP4B1, AP4M1, APAF1, APBA1, APBA3, APC, APEH, APLP2, APOA1, APOA2, APOA4, APOB, APOC3, APOF, APOL1, APPBP2, APRT, APTX, AQP10, AQP7, ARAF, ARAP1,
ARB2A, ARFGAP1, ARFRP1, ARG1, ARHGAP17, ARHGAP18, ARHGAP19, ARHGAP19-SLIT1, ARHGAP21, ARHGAP23, ARHGAP24, ARHGAP45, ARHGDIB, ARHGEF17-AS1, ARHGEF2, ARID1A, ARID2, ARID5B, ARL14EPL, ARL16, ARL5B, ARL6IP4, ARL8B, ARMC6, ARMCX5,
ARMCX5-GPRASP2, ARMH1, ARMH2, ARNT, ARPC5L, ARPP19, ARRB1, ARRDC1, ARRDC3, ARSA, ARSF, ART4, ARV1, ASAH1, ASAP2, ASB1, ASB5, ASB8, ASB9, ASCC1, ASGR2, ASIC3, ASNSD1, ASPSCR1, ASTL,
ASTN2, ASXL1, ASXL2, ATAD1, ATAD2, ATAD3B, ATAT1, ATF1, ATF6, ATF7-NPFF, ATF7IP, ATG13, ATG14, ATG4B, ATG5, ATG7, ATN1, ATOSA, ATP13A2, ATP13A3, ATP13A4, ATP1A1-AS1, ATP1B1, ATP1B3, ATP2A2,
ATP2B4, ATP5F1D, ATP5MC2, ATP5MF, ATP5MF-PTCD1, ATP5MG, ATP5MK, ATP6V0C, ATP6V0E2, ATP6V1A, ATP6V1C1, ATP6V1G2, ATP6V1G2-DDX39B, ATP6V1H, ATP7B, ATR, ATXN1L, ATXN2L, ATXN7, ATXN7L1, AUNIP, AUP1, AUTS2, AVEN, AVPI1,
AXDND1, AXIN2, AZI2, AZIN1, B2M, B3GALNT2, B3GAT3, B3GLCT, B4GALNT1, B4GALT4, B4GALT5, B4GAT1, B4GAT1-DT, B9D1, BAALC, BABAM1, BACE1, BAHCC1, BANCR, BANP, BAP1, BARHL1, BATF, BATF2, BAZ2B,
BBC3, BBOX1, BBS1, BCAM, BCAR1, BCAR3, BCCIP, BCDIN3D-AS1, BCKDHB, BCKDK, BCL2L11, BCL2L12, BCL6, BCL7B, BCL9, BCL9L, BCOR, BCRP2, BDH2, BDP1, BECN1, BEND3, BEST1, BFSP1, BHLHA15,
BICD1, BICD2, BIN1, BIRC2, BIRC3, BIRC6, BLM, BLMH, BLOC1S1, BLOC1S5, BLOC1S5-TXNDC5, BLOC1S6, BLTP2, BLVRA, BMF, BMI1, BMP2K, BMP2K-DT, BMPR1A, BMS1, BMS1P1, BMS1P4, BMS1P4-AGAP5, BNC2, BNIP2,
BOD1L1, BOLA2B, BORCS8, BPHL, BPTF, BRAF, BRD3OS, BRD8, BRI3BP, BRME1, BRMS1, BRPF3, BRWD3, BSG, BTAF1, BTD, BUB1B, BUD31, BX284668.6, BZW2, C11orf24, C11orf68, C11orf71, C11orf97, C12orf60,
C16orf96, C17orf75, C18orf32, C19orf12, C19orf44, C1D, C1GALT1, C1GALT1C1L, C1orf105, C1orf122, C1orf159, C1orf167, C1orf74, C1QBP, C1QL4, C1QTNF1, C1RL, C1S, C2, C2CD2L, C2orf42, C2orf78, C2orf92, C3, C3orf18,
C3orf38, C4BPB, C5orf34, C5orf63, C8orf82, C9orf163, C9orf43, C9orf72, CA2, CA5A, CA8, CAB39, CACNA1A, CACNA1C-IT2, CACNA1D, CACNA2D4, CACNB3, CACNB4, CACNG2, CADPS, CALB1, CALD1, CALM1, CALML4, CALR3,
CALU, CAMK2B, CAMKMT, CAP2, CAPG, CAPN10, CAPN12, CAPN8, CAPRIN1, CAPRIN2, CAPZA1, CAPZA2, CARD10, CARD19, CARMIL2P1, CARNMT1, CASC3, CASKIN2, CASP4, CASP7, CASTOR1, CASTOR2, CASTOR3P, CASZ1, CATIP,
CATSPER4, CATSPERD, CAV2, CBFA2T2, CBLN3, CBX8, CC2D1A, CC2D1B, CCAR1, CCDC102B, CCDC107, CCDC125, CCDC126, CCDC138, CCDC142, CCDC144CP, CCDC148, CCDC150, CCDC157, CCDC159, CCDC162P, CCDC186, CCDC191, CCDC192, CCDC196,
CCDC22, CCDC3, CCDC43, CCDC57, CCDC59, CCDC66, CCDC68, CCDC77, CCDC85A, CCDC86, CCDC86P2, CCDC88A, CCDC88B, CCDC90B, CCDC92B, CCDC97, CCDC9B, CCHCR1, CCL15, CCL20, CCL27, CCM2, CCN1, CCN2, CCNB1,
CCNC, CCND1, CCND3, CCNE1, CCNG1, CCNG2, CCNI, CCNJL, CCNQ, CCNT1, CCP110, CCSAP, CCSER2, CCT4, CCT6A, CCT6B, CCT6P3, CCT7, CCZ1, CD164, CD22, CD274, CD2BP2, CD36, CD37,
CD40, CD74, CD8A, CDC25B, CDC25C, CDC37L1, CDC37L1-DT, CDC42EP1, CDC42EP2, CDC42EP3, CDC42P1, CDH12, CDH13-AS2, CDH2, CDH23, CDHR3, CDIP1, CDIPT, CDK10, CDK11A, CDK19, CDK4, CDK5RAP1, CDK5RAP3, CDK6,
CDK6-AS1, CDKL1, CDKL3, CDKN1A, CDKN2A, CDKN2AIP, CDKN2B-AS1, CDKN2C, CDON, CDRT15P3, CDYL, CDYL-AS1, CEACAM16-AS1, CELA2A, CELSR1, CELSR3, CENATAC, CENPB, CENPC, CENPT, CENPU, CEP104, CEP112, CEP120, CEP135,
CEP170B, CEP250, CEP350, CEP68, CEP83, CEP83-DT, CEP95, CEPT1, CES2, CFAP126, CFAP221, CFAP263, CFAP276, CFAP298, CFAP298-TCP10L, CFAP410, CFAP54, CFAP57, CFAP65, CFAP68, CFAP69, CFAP73, CFAP74, CFAP97P1, CFAP99,
CFDP1, CFL1, CFLAR, CFLAR-AS1, CGB1, CGB2, CGGBP1, CGN, CGREF1, CHAF1B, CHCHD1, CHCHD3, CHD1L, CHD2, CHD6, CHD7, CHD8, CHD9NB, CHDH, CHEK1, CHEK2, CHFR, CHI3L2, CHIAP1, CHM,
CHMP1B, CHMP4B, CHMP6, CHN2, CHODL, CHP1, CHPF, CHPT1, CHRM3-AS1, CHRNA2, CHRNA4, CHRNA7, CHST10, CHST13, CHST15, CHTF8, CHTOP, CHURC1, CHURC1-FNTB, CIAO2A, CIAO2B, CIDECP1, CIMIP2B, CIMIP2C, CIMIP5,
CISD1, CISD2, CISH, CITED2, CLASP2, CLCN7, CLDN14, CLDN2, CLDN6, CLDN7, CLDND1, CLEC16A, CLEC18C, CLIC3, CLIC4, CLIP1, CLIP4, CLK3, CLMN, CLN6, CLNS1A, CLPP, CLPTM1L, CLTB, CLTC,
CLTCL1, CLU, CLUL1, CLYBL, CMAHP, CMC1, CMC2, CMTM3, CMTM7, CMTM8, CMTR1, CNIH1, CNIH2, CNKSR1, CNN2, CNN3, CNNM2, CNNM3, CNNM4, CNOT10, CNOT6, CNOT8, CNPY4, CNST, CNTD1,
CNTLN, CNTN3, CNTNAP2, CNTRL, COA3, COBLL1, COG3, COL18A1-AS2, COL27A1, COL4A2, COL4A3, COL4A5, COL4A6, COL6A4P1, COL9A3, COMMD1, COMMD10, COMMD2, COMMD3, COMMD3-BMI1, COMMD4, COMMD5, COMMD6, COMTD1, COP1,
COPG2, COPS2, COPS3, COPS4, COPS5, COPS6, COPS7A, COPS7B, COQ10A, COQ5, COQ6, CORO1C, COX10, COX10-DT, COX11, COX16, COX7A2L, CP, CPA3, CPAP, CPB2, CPD, CPEB3, CPLX2, CPN2,
CPNE8, CPOX, CPS1, CPSF1, CPSF3, CPT1B, CPVL, CRAMP1, CRCP, CREB3, CREB3L2, CREB5, CREBL2, CRHR1, CRK, CRKL, CRLS1, CRTC3-AS1, CRY1, CRYBA2, CRYBB2P1, CRYBG1, CRYGD, CRYGS, CRYZ,
CRYZL1, CSE1L, CSE1L-DT, CSGALNACT1, CSGALNACT2-DT, CSMD3, CSNK1D, CSNK1G3, CSNK2A1, CSPP1, CSRNP3, CST5, CST9, CSTA, CSTPP1, CT45A10, CTDP1, CTDSP2, CTDSPL2, CTH, CTNNA1, CTNNA1-AS1, CTNNB1, CTNND1, CTRL,
CTSA, CTSB, CTSC, CTSH, CTU1, CTXN2, CUEDC1, CUL3, CUL5, CUL9, CUX1, CWC15, CWF19L1, CXCL12, CXCL8, CXXC1, CYB5B, CYB5D2, CYB5R4, CYGB, CYP1B1-AS1, CYP27A1, CYP2D6, CYP2U1, CYP2U1-AS1,
CYP4A11, CYREN, CYTH1, CYTOR, CZIB, CZIB-DT, DAAM1, DAB1, DAB2IP, DAG1, DAGLA, DAGLB, DANCR, DAP-DT, DAP3, DAPK2, DAPK3, DAZAP1, DBNL, DBP, DBT, DCAF11, DCBLD2, DCHS2, DCLRE1B,
DCLRE1C, DCP1A, DCPH1, DCTD, DCTN6, DCTN6-DT, DCTPP1, DCUN1D3, DCUN1D5, DDB2, DDO, DDR1, DDX11L10, DDX11L5, DDX17, DDX18, DDX41, DDX5, DDX54, DDX55, DEAF1, DEFB121, DEK, DENND10, DENND1A,
DENND2B, DENND3, DENND4B, DENND4C, DENND5B-AS1, DENR, DEPDC7, DEPP1, DESI2, DFFA, DFFB, DGCR8, DGKA, DGKE, DGKG, DHCR24, DHFR2, DHRS13, DHRS7B, DHTKD1, DHX15, DHX8, DIAPH1, DIAPH1-AS1, DIDO1,
DIP2B, DISP1, DIXDC1, DKC1, DKK1, DLC1, DLD, DLEU2, DLGAP4-AS1, DLX4, DLX6, DMAC2L, DMD, DMGDH, DMKN, DMTF1, DMTF1-AS1, DNAAF10, DNAAF11, DNAAF3, DNAAF8, DNAAF9, DNAH10, DNAH11, DNAH14,
DNAH6, DNAJB11, DNAJB12, DNAJB13, DNAJB4, DNAJB5, DNAJB5-DT, DNAJB9, DNAJC8, DNAJC9-AS1, DNASE1, DNER, DNMT3A, DNMT3B, DOCK5, DOK4, DOLPP1, DONSON, DOP1B, DOT1L, DPAGT1, DPP9, DPY19L1, DPYSL2, DR1,
DRAM2, DRAP1, DRC2, DRC7, DRD3, DRG1, DRG2, DSCR9, DSE, DSG1-AS1, DSP, DSP-AS1, DST, DSTN, DTD2, DTNA, DTNBP1, DTX4, DUSP1, DUSP3, DUSP4, DUSP6, DXO, DYM, DYNC1LI1,
DYNC2I2, DYNC2LI1, DYNLL1, DYRK1A, DYRK4, DZANK1, DZIP1, E2F3, E2F5, E2F6, E2F7, EBAG9, EBF4, EBLN3P, EBNA1BP2, EBPL, ECHDC1, ECI2, ECI2-DT, ECSCR, EDC3, EDC4, EDEM1, EDEM2, EDF1,
EEF1A1P23, EEF1AKMT2, EEF1B2, EEF1D, EEF2KMT, EEPD1, EFCAB10, EFCAB11, EFHB, EFNA3, EFNB1, EFR3B, EGILA, EGLN2, EGLN3, EHBP1, EHD1, EHD2, EHHADH, EIF1AY, EIF1B, EIF2A, EIF2AK1, EIF2AK4, EIF2B3,
EIF2D, EIF3D, EIF3F, EIF3M, EIF4E3, ELAC1, ELAC2, ELAPOR1, ELF1, ELF3, ELL, ELL2, ELN, ELOA-AS1, ELOVL2, ELOVL2-AS1, ELP1, ELP3, ELP6, EMC2, EMC6, EML1, EML6, ENAH, ENDOG,
ENDOV, ENGASE, ENKUR, ENO1, ENO3, ENPP1, ENPP3, ENSG00000105793, ENSG00000105889, ENSG00000116957, ENSG00000120709, ENSG00000124224, ENSG00000126861, ENSG00000144455, ENSG00000152926, ENSG00000154874, ENSG00000158169, ENSG00000159216, ENSG00000162840, ENSG00000163156, ENSG00000164053, ENSG00000165121, ENSG00000169093, ENSG00000171570, ENSG00000172014,
ENSG00000176124, ENSG00000177337, ENSG00000177418, ENSG00000181135, ENSG00000182621, ENSG00000184220, ENSG00000186854, ENSG00000187695, ENSG00000188280, ENSG00000188459, ENSG00000196295, ENSG00000196605, ENSG00000196826, ENSG00000197099, ENSG00000197536, ENSG00000197670, ENSG00000198211, ENSG00000198948, ENSG00000203441, ENSG00000203709, ENSG00000203804, ENSG00000204709, ENSG00000213160, ENSG00000213204, ENSG00000213486,
ENSG00000213904, ENSG00000214189, ENSG00000214289, ENSG00000214646, ENSG00000214900, ENSG00000214999, ENSG00000215067, ENSG00000215110, ENSG00000215158, ENSG00000215447, ENSG00000215790, ENSG00000216519, ENSG00000216621, ENSG00000217372, ENSG00000217897, ENSG00000218175, ENSG00000218363, ENSG00000218586, ENSG00000218617, ENSG00000218902, ENSG00000220804, ENSG00000223349, ENSG00000223398, ENSG00000223473, ENSG00000223635,
ENSG00000223745, ENSG00000223874, ENSG00000224086, ENSG00000224157, ENSG00000224321, ENSG00000224647, ENSG00000224897, ENSG00000225046, ENSG00000225076, ENSG00000225506, ENSG00000225640, ENSG00000225650, ENSG00000225710, ENSG00000225728, ENSG00000225741, ENSG00000225880, ENSG00000225931, ENSG00000225975, ENSG00000226239, ENSG00000226242, ENSG00000226261, ENSG00000226314, ENSG00000226445, ENSG00000226580, ENSG00000226819,
ENSG00000226944, ENSG00000226968, ENSG00000227028, ENSG00000227036, ENSG00000227038, ENSG00000227110, ENSG00000227233, ENSG00000227236, ENSG00000227262, ENSG00000227370, ENSG00000227482, ENSG00000227589, ENSG00000227671, ENSG00000227702, ENSG00000227775, ENSG00000227790, ENSG00000227907, ENSG00000228196, ENSG00000228274, ENSG00000228293, ENSG00000228327, ENSG00000228330, ENSG00000228350, ENSG00000228616, ENSG00000228624,
ENSG00000228750, ENSG00000228782, ENSG00000228839, ENSG00000228903, ENSG00000228933, ENSG00000229048, ENSG00000229112, ENSG00000229143, ENSG00000229167, ENSG00000229276, ENSG00000229498, ENSG00000229582, ENSG00000229815, ENSG00000229906, ENSG00000230084, ENSG00000230216, ENSG00000230438, ENSG00000230515, ENSG00000230530, ENSG00000230570, ENSG00000230641, ENSG00000230647, ENSG00000230710, ENSG00000230952, ENSG00000231113,
ENSG00000231187, ENSG00000231196, ENSG00000231207, ENSG00000231304, ENSG00000231334, ENSG00000231703, ENSG00000231988, ENSG00000231991, ENSG00000232022, ENSG00000232098, ENSG00000232202, ENSG00000232756, ENSG00000232874, ENSG00000233255, ENSG00000233720, ENSG00000233766, ENSG00000234233, ENSG00000234279, ENSG00000234350, ENSG00000234509, ENSG00000234680, ENSG00000234688, ENSG00000234811, ENSG00000234927, ENSG00000235020,
ENSG00000235021, ENSG00000235084, ENSG00000235308, ENSG00000235371, ENSG00000236008, ENSG00000236021, ENSG00000236146, ENSG00000236405, ENSG00000236505, ENSG00000236519, ENSG00000236751, ENSG00000237027, ENSG00000237166, ENSG00000237265, ENSG00000237301, ENSG00000237490, ENSG00000237525, ENSG00000237980, ENSG00000238085, ENSG00000238150, ENSG00000238164, ENSG00000238166, ENSG00000238221, ENSG00000239828, ENSG00000239899,
ENSG00000239969, ENSG00000239985, ENSG00000240006, ENSG00000240050, ENSG00000241057, ENSG00000241146, ENSG00000242136, ENSG00000242198, ENSG00000243243, ENSG00000243583, ENSG00000243832, ENSG00000244036, ENSG00000244167, ENSG00000244255, ENSG00000245281, ENSG00000245322, ENSG00000245468, ENSG00000245526, ENSG00000245552, ENSG00000245750, ENSG00000245958, ENSG00000246250, ENSG00000246334, ENSG00000246560, ENSG00000246982,
ENSG00000247199, ENSG00000247228, ENSG00000247844, ENSG00000248128, ENSG00000248161, ENSG00000248227, ENSG00000248235, ENSG00000248461, ENSG00000248821, ENSG00000248925, ENSG00000248996, ENSG00000249216, ENSG00000249240, ENSG00000249673, ENSG00000249740, ENSG00000249846, ENSG00000249898, ENSG00000249967, ENSG00000250061, ENSG00000250629, ENSG00000250900, ENSG00000250910, ENSG00000251079, ENSG00000251151, ENSG00000251284,
ENSG00000251311, ENSG00000251357, ENSG00000251583, ENSG00000251675, ENSG00000251680, ENSG00000251967, ENSG00000252192, ENSG00000252211, ENSG00000253047, ENSG00000253196, ENSG00000253257, ENSG00000253320, ENSG00000253330, ENSG00000253535, ENSG00000253549, ENSG00000253552, ENSG00000253603, ENSG00000253633, ENSG00000253821, ENSG00000253852, ENSG00000253882, ENSG00000254027, ENSG00000254233, ENSG00000254552, ENSG00000254678,
ENSG00000254699, ENSG00000254842, ENSG00000254929, ENSG00000255045, ENSG00000255073, ENSG00000255136, ENSG00000255139, ENSG00000255267, ENSG00000255292, ENSG00000255533, ENSG00000255585, ENSG00000255663, ENSG00000255835, ENSG00000255968, ENSG00000256030, ENSG00000256035, ENSG00000256159, ENSG00000256164, ENSG00000256372, ENSG00000256627, ENSG00000256632, ENSG00000256646, ENSG00000256827, ENSG00000256950, ENSG00000257129,
ENSG00000257355, ENSG00000257489, ENSG00000257818, ENSG00000258011, ENSG00000258077, ENSG00000258090, ENSG00000258186, ENSG00000258253, ENSG00000258311, ENSG00000258404, ENSG00000258425, ENSG00000258457, ENSG00000258465, ENSG00000258474, ENSG00000258503, ENSG00000258539, ENSG00000258653, ENSG00000258665, ENSG00000258897, ENSG00000258924, ENSG00000258982, ENSG00000258999, ENSG00000259053, ENSG00000259132, ENSG00000259160,
ENSG00000259235, ENSG00000259288, ENSG00000259319, ENSG00000259349, ENSG00000259354, ENSG00000259424, ENSG00000259467, ENSG00000259474, ENSG00000259577, ENSG00000259579, ENSG00000259595, ENSG00000259641, ENSG00000259687, ENSG00000259709, ENSG00000259738, ENSG00000259784, ENSG00000259943, ENSG00000260057, ENSG00000260081, ENSG00000260148, ENSG00000260170, ENSG00000260201, ENSG00000260209, ENSG00000260219, ENSG00000260249,
ENSG00000260281, ENSG00000260338, ENSG00000260404, ENSG00000260430, ENSG00000260472, ENSG00000260493, ENSG00000260526, ENSG00000260702, ENSG00000260729, ENSG00000260742, ENSG00000261067, ENSG00000261147, ENSG00000261227, ENSG00000261553, ENSG00000261574, ENSG00000261580, ENSG00000261886, ENSG00000262001, ENSG00000262633, ENSG00000262660, ENSG00000262728, ENSG00000262772, ENSG00000262801, ENSG00000262879, ENSG00000263219,
ENSG00000263748, ENSG00000263788, ENSG00000263934, ENSG00000264093, ENSG00000264289, ENSG00000264300, ENSG00000264404, ENSG00000264488, ENSG00000264920, ENSG00000265257, ENSG00000265758, ENSG00000266304, ENSG00000266904, ENSG00000266929, ENSG00000266994, ENSG00000266997, ENSG00000267001, ENSG00000267036, ENSG00000267084, ENSG00000267110, ENSG00000267140, ENSG00000267173, ENSG00000267282, ENSG00000267335, ENSG00000267375,
ENSG00000267395, ENSG00000267530, ENSG00000267642, ENSG00000267653, ENSG00000267676, ENSG00000267699, ENSG00000267986, ENSG00000268061, ENSG00000268107, ENSG00000268744, ENSG00000268750, ENSG00000268870, ENSG00000269054, ENSG00000269139, ENSG00000269307, ENSG00000269476, ENSG00000269755, ENSG00000270008, ENSG00000270299, ENSG00000270435, ENSG00000270507, ENSG00000270532, ENSG00000270549, ENSG00000270612, ENSG00000270694,
ENSG00000270876, ENSG00000270954, ENSG00000271049, ENSG00000271200, ENSG00000271284, ENSG00000271343, ENSG00000271430, ENSG00000271495, ENSG00000271573, ENSG00000271741, ENSG00000271853, ENSG00000271888, ENSG00000271918, ENSG00000272081, ENSG00000272172, ENSG00000272259, ENSG00000272273, ENSG00000272438, ENSG00000272502, ENSG00000272524, ENSG00000272556, ENSG00000272645, ENSG00000272662, ENSG00000272677, ENSG00000272752,
ENSG00000272896, ENSG00000272916, ENSG00000272921, ENSG00000272994, ENSG00000273015, ENSG00000273047, ENSG00000273049, ENSG00000273154, ENSG00000273155, ENSG00000273179, ENSG00000273189, ENSG00000273345, ENSG00000273654, ENSG00000273701, ENSG00000273734, ENSG00000274322, ENSG00000274430, ENSG00000274605, ENSG00000275198, ENSG00000275386, ENSG00000275395, ENSG00000275406, ENSG00000275634, ENSG00000275688, ENSG00000276089,
ENSG00000276470, ENSG00000276678, ENSG00000276784, ENSG00000278013, ENSG00000278144, ENSG00000278852, ENSG00000278953, ENSG00000279063, ENSG00000279140, ENSG00000279253, ENSG00000279446, ENSG00000279592, ENSG00000279613, ENSG00000279663, ENSG00000279686, ENSG00000279689, ENSG00000279744, ENSG00000279799, ENSG00000279825, ENSG00000279840, ENSG00000279879, ENSG00000279901, ENSG00000279925, ENSG00000279988, ENSG00000280022,
ENSG00000280050, ENSG00000280177, ENSG00000280357, ENSG00000280359, ENSG00000280362, ENSG00000280440, ENSG00000280607, ENSG00000280671, ENSG00000281126, ENSG00000281162, ENSG00000281311, ENSG00000281938, ENSG00000282682, ENSG00000282827, ENSG00000282836, ENSG00000282950, ENSG00000283155, ENSG00000283196, ENSG00000283228, ENSG00000283245, ENSG00000283253, ENSG00000283321, ENSG00000283528, ENSG00000283563, ENSG00000283619,
ENSG00000283627, ENTPD3-AS1, ENTPD5, ENTPD6, EOLA1, EOLA1-DT, EOLA2, EOLA2-DT, EP400P1, EPB41, EPB41L4B, EPB41L5, EPC1, EPHA2, EPHA3, EPHB1, EPHB3, EPHX1, EPHX2, EPM2A, EPN1, EPOR, EPS15, EPS8L1, ERAP1,
ERBB2, ERC2, ERCC5, ERCC6L2, ERCC6L2-AS1, ERH, ERI3, ERICH1, ERLIN1, ERLIN2, ERMP1, ERV3-1, ESCO1, ESCO2, ESPL1, ETFBKMT, ETS1, ETV4, EVA1A-AS, EVPL, EXD3, EXOC7, EXOSC3, EXOSC7, EXOSC9,
EXT1, EXTL3, F10, F12, F5, FA2H, FAABTP, FAAH2, FABP1, FABP3, FABP5, FABP5P3, FADS1, FADS2, FAF1, FAH, FAIM, FAM107B, FAM117A, FAM117B, FAM124A, FAM131A, FAM133GP, FAM135A, FAM13B,
FAM157A, FAM161B, FAM162A, FAM169A, FAM184A, FAM186A, FAM216A, FAM21EP, FAM220A, FAM222A, FAM237A, FAM247B, FAM27C, FAM3B, FAM3C, FAM47E, FAM47E-STBD1, FAM66B, FAM86B1, FAM86B3P, FAM86HP, FAM89A, FAN1, FANCA, FANCD2,
FANCG, FAR2P3, FARP1, FAU, FBH1, FBLN1, FBN3, FBXL18, FBXL5, FBXO15, FBXO17, FBXO22, FBXO25, FBXO31, FBXO33, FBXO34, FBXO34-AS1, FBXO38, FBXO43, FBXO45, FBXO46, FBXW8, FCGRT, FCHO2, FCHSD2,
FCRL3-AS1, FCSK, FDXACB1, FDXR, FEZ2, FGA, FGD3, FGD4, FGF14, FGF9, FGFR4, FGGY, FGL1, FHAD1, FHIP1A, FHL1P1, FIBP, FILIP1L, FIRRE, FIS1, FKBP14, FKBP1A, FKBP4, FKBP7, FKBP9,
FKTN, FKTN-AS1, FLJ33534, FLNA, FLNB, FLNB-AS1, FLOT1, FLT3LG, FLVCR2, FLYWCH1, FMNL1, FMNL3, FN1, FNDC1, FNDC3B, FOSL1, FOSL2, FOXJ3, FOXM1, FOXN2, FOXN3, FOXO1, FOXP1, FOXRED2, FPR1,
FRA10AC1, FRG1, FRG1-DT, FRG1CP, FRK, FRMD1, FRMD6, FRRS1, FRY, FST, FSTL3, FTCD, FTCDNL1, FTO, FTSJ3, FUBP1, FUNDC1, FUNDC2, FUT5, FUT6, FXR2, FYN, FYTTD1, FZD1, FZD4,
FZD4-DT, FZD5, G2E3, G2E3-AS1, G3BP1, G3BP1P1, GABRE, GAD1, GADL1, GALK2, GALNS, GALNT10, GALNT11, GALNT17, GALNT2, GALNT9, GAP43, GAPVD1, GAREM1, GARS1, GAS2L1, GAS2L2, GAS2L3, GASK1B, GATA2,
GATAD1, GATM, GBA1, GBA1LP, GBX2, GCAT, GCC2, GCFC2, GCGR, GCLM, GCNT2, GCSH, GDF15, GDI2, GDPD1, GEMIN6, GEMIN7, GEMIN8, GET1, GET4, GFI1B, GFOD1, GGT1, GHDC, GHR,
GHRL, GHRLOS, GIHCG, GINM1, GINS1, GINS2, GIPC1, GIPC2, GLCE, GLI1, GLI2, GLIPR1L1, GLIS3, GLMN, GLMP, GLRA1, GLRA2, GLRX, GLRX3, GLS2, GLTPD2, GLUD1P2, GLUD1P3, GLYR1, GMDS,
GMEB2, GNAI2, GNAI3, GNAS, GNB1, GNB1-DT, GNB1L, GNB2, GNB5, GNE, GNG4, GNL1, GNL3, GNPTAB, GNS, GOLGA3, GOLGA5, GOLGA7, GOLGA7B, GOLGA7B-DT, GOLGA8A, GOLGA8B, GOLPH3L, GON4L, GORASP1,
GORASP2, GOSR2, GPATCH11, GPATCH2, GPATCH4, GPBP1L1, GPCPD1, GPHN, GPHRA, GPN3, GPNMB, GPR137, GPR156, GPR158, GPR19, GPR35, GPR37L1, GPR39, GPR6, GPRC5B, GPRIN1, GPS2, GPX1, GPX2, GPX8,
GRAMD1C, GRB7, GREB1, GRIA2, GRIK4, GRIN2A, GRK4, GRM1, GRM2, GRN, GRWD1, GSAP, GSDMB, GSE1, GSTM2, GSTO1, GSTZ1, GSX1, GTF2A1, GTF2A1-AS1, GTF2F2, GTF2H2C, GTF2IP12, GTF2IRD1, GTF3C1,
GTF3C3, GTPBP2, GTPBP3, GTPBP4, GUCD1, GUSB, GXYLT1, GYS1, H1-5, H1-9P, H2AC21, H2AJ, H3-3B, H3P9, H4C12, H4C3, H4C8, HACL1, HADHA, HADHB, HAGH, HAPLN1, HAPSTR1, HARBI1, HARS1,
HARS2, HAUS2, HAUS8, HAVCR1, HBP1, HBS1L, HBZP1, HCG15, HCG25, HCG27, HCG9, HCP5, HCST, HDAC11, HDAC11-AS1, HDAC2, HDAC5, HDAC7, HDDC3, HEATR1, HECTD1, HECTD4, HEG1, HELLS, HELZ

Factor: TEAD3 (TEA domain transcription factor 3)
